Gene set: Granulocytopenia
Species: Homo sapiens
Database: Enrichr library Rare Diseases AutoRIF Gene Lists
Set type: genes associated with a disease
Resource: https://amp.pharm.mssm.edu/geneshot/

Genes (111):
ABCB1, ABCC2, ABCG2, ABO, AGA, ANG, AP3B1, APC, BAD, BCR, BID, BRCA1, BTC, C3, CALCA, CCL2, CD14, CD177, CD19, CD33, CD34, CD38, CD4, CD40, CD52,
CDA, CEBPA, CHIA, CIC, CRP, CSF3R, CXCL12, CXCR2, CXCR4, CYP3A4, CYP3A5, EFS, EGFR, ELANE, EPO, ERBB2, ERCC1, ERCC2, FANCI, FAS, FASLG, FLT3, G6PC3, GAN, GEM,
GFI1, GPI, GSTP1, HAX1, HDC, HLA-B, HLA-DQB1, HLA-DRB1, HP, IL10, IL11, IL17C, IL6, ITCH, ITPA, JAK2, KIF11, KIT, KRAS, KY, LEF1, MAL, MARCO, MBL2, MGMT,
MIP, MPO, MSC, MTHFR, MTOR, MYC, NMS, NNT, NODAL, OSCAR, PIP, POLE, PRKN, PTS, RECK, REN, RHO, SBDS, SCD, SCT, SLC37A4, SLCO1B1, SRI, STAT3, STS,
TAFAZZIN, TGFB1, TLE5, TLR4, TNF, TPMT, TPO, UGT1A1, USB1, VIP, VPS13B
